# HOXA1 (homeobox A1)

Organism: Homo sapiens
Source: ChEA3 tissue library, all tissues
Content: genes co-expressed with the factor in samples of this tissue

Co-expressed genes (300):
RP1-59B16.1, COX20P1, NPM1P52, AC005014.5, B3GALT6, LLNLR-304A6.2, RP11-366M4.2, CCDC127, PSG10P, RP11-605P22.1, LY6G5C, KRT18P39, GPR31, RPL5P10, RAET1G, IHO1, FBXO30, ABC13-47656900H15.1, INTS8, PAOX, STMND1, DRD3, ZNF729, PSTK, RP11-115A14.1,
RPL13AP2, DCUN1D5, STAB2, DGAT2, TPTEP1, AP1B1P1, GPRC5A, RP11-545A16.3, RP11-565P22.6, RPH3AL, CEACAMP3, TBC1D8B, RPS26P43, ZNF716, S100A10, ZNF175, CILP2, ADRM1, PIK3C3, MCIDAS, CTD-2200P10.1, SPINK9, HOXC4, AC016700.4, TEX13D,
SNRNP40, ANKRD20A8P, OPA3, ANXA8, MCTP1, RBM46, MTND2P26, PNPT1, HSPBAP1, ZCWPW1, PSMA7, RP11-956J14.2, COQ6, KLK6, SMC1B, PSMC4, SOX15, UBE2E2, RNF113B, ADAD1, DDX4, PARD6G, SLC24A1, DRD1, MAJIN,
WDPCP, ZNF554, ZBTB8A, TRIP13, HOXD1, BUB1, HMX1, HOXA4, L3MBTL4, PTMAP2, ALKBH6, RPSAP66, AC019109.1, SLC39A1, TUBB6, WDR77, NME2, TK1, DMRTB1, POLD2, CCT3, AC004381.6, ULBP2, PPAN, STOML2,
TNFRSF12A, TRIM7, ANXA8L1, RP11-638I8.1, MAPK1, OR51K1P, SHC1, TOPAZ1, CCT5, PAFAH2, CPA4, RHOD, NMUR2, SLC25A31, DIAPH3, CCNB3, HOXC13, C1DP2, RAD51AP2, NAA10, DDX56, KCNQ4, KLK5, C1orf105, CGB3,
DLX4, CXADRP2, TUBG1, GJB5, FKBPL, GTF2IP7, SNRPD3, HOXB6, NAXE, PRR20C, MIF, OR51I1, TUBB4B, RP11-77K12.7, MRPS12, NTF4, TINCR, CDC20, ZNF445, JOSD2, UAP1, SYCP3, ACTL8, CDC45, ANKRD46,
PYGL, EIF5A, TRIP6, ANKRD7, CDKN2A, PPM1G, NKX2-8, PSMD8, DUSP14, BAG2, CSNK1E, THAP7, USP14, ISL2, HOXC10, DHODH, PHB1, AURKA, RANBP1, KDELR2, SMAGP, HSF2BP, ZNF471, ABCC9, ICMT,
MRPS24, HOXD13, MICB, KRT81, SPATA22, DGCR6L, HOXA6, PKMYT1, PRR23D1, HIBADH, KDELR3, AC087163.2, FAM86B3P, DAZL, ANLN, DFFA, MELK, TAGLN2, RP11-432M8.8, RP11-305B6.1, RP11-366M4.19, NKAP, PRSS55, MEIKIN, S100A11,
HOXA10, FIGLA, SSU72L6, RPL27, RP11-432M8.11, TRIM49D1, NSUN2, TRIM43, LIMA1, PRDX4, DAP3, C1QBP, CEACAM8, SPINT2, C19orf33, SRM, PUSL1, GYG1, TRIM53AP, MRPL37, FAM177B, TRIM53CP, ANKRD31, HHAT, INCA1,
PPIA, EIF4A3, AHCY, HOXA3, PRR23D2, NF2, RUVBL2, FRG2B, HOXD8, PRDM13, PSMG1, KRT18, RRP9, CCT6A, SACK1D, KRT7, RFPL4B, VGLL1, ZNF3, NME1, MAEL, TRIM43B, RP11-51L5.7, SH2D4A, CHCHD2,
BCAS4, TRIM51BP, WDR3, KASH5, AC006987.6, EBPL, RP11-288H12.3, TUBD1, SSU72L4, SDF2L1, PHLDA3, REC114, WNT11, TRIM49C, ETFA, CCT4, EFNB3, UBE2C, NDFIP2, GBA1, SF3B4, BIK, CCT7, MICALL1, DEPDC1,
SLC25A1, EBNA1BP2, ESCO2, PELP1, SNRPB, SPDL1, SIGMAR1, RFC3, SHC1P2, HOXA5, SIVA1, LRRC59, GPR87, RP11-638L3.4, HSPBP1, RP11-341D18.2, PSMA2, PSME3, UFD1, EIF2B2, EBLN1, SERINC2, TRIM49D2, NOC2L, MTFR2
